VPS13A (Homo sapiens): relations recorded in curated interaction databases

VPS13A interacts with ABL1 (IntAct) [PMID 17474147]; ACTB (BioGRID) [PMID 24129186]; ADD2 (BioGRID) [PMID 24129186]; AKAP1 (BioGRID) [PMID 34079125]; ARPC5 (IntAct/BioGRID) [PMID 28514442, 33961781]; ATG12 (BioGRID) [PMID 34079125]; ATG7 (BioGRID) [PMID 27742708]; CA9 (BioGRID) [PMID 28692057]; CALM1 (BioGRID) [PMID 33961781, 35271311]; CALM2 (BioGRID) [PMID 33961781, 35271311]; CALM3 (BioGRID) [PMID 33961781, 35271311]; CDC42 (BioGRID) [PMID 31871319]; CLEC16A (BioGRID) [PMID 36538041]; CNPY3 (BioGRID) [PMID 36966971]; CRTAC1 (IntAct/BioGRID) [PMID 28514442, 33961781]; CTDNEP1 (IntAct/BioGRID) [PMID 27880917]; CYB5R3 (BioGRID) [PMID 33961781]; DNAJC1 (BioGRID) [PMID 33957083]; DNAJC25 (BioGRID) [PMID 33957083]; DNAJC7 (IntAct/BioGRID) [PMID 26496610, 28514442, 33957083, 33961781]; EDEM1 (BioGRID) [PMID 32423001]; EEF1A1 (BioGRID) [PMID 26344197]; EGFR (IntAct/BioGRID) [PMID 24189400]; ELOVL5 (BioGRID) [PMID 34079125]; EMD (BioGRID) [PMID 34079125].
VPS13A interacts with FAF2 (IntAct/BioGRID) [PMID 26186194, 28514442, 33961781]; FGF14 (BioGRID) [PMID 33961781]; FIS1 (BioGRID) [PMID 32877691, 33961781]; FKBP8 (BioGRID) [PMID 32877691]; FYN (IntAct) [PMID 17474147]; GJA1 (BioGRID) [PMID 34079125]; GNAT2 (BioGRID) [PMID 26186194]; GRB2 (IntAct) [PMID 17474147]; HAX1 (BioGRID) [PMID 32877691]; HSD17B11 (BioGRID) [PMID 34079125]; HSD3B7 (BioGRID) [PMID 34079125]; IMMP2L (IntAct/BioGRID) [PMID 31617661]; KRAS (BioGRID) [PMID 34079125]; LMAN1 (BioGRID) [PMID 34079125]; LYN (BioGRID) [PMID 27742708, 34079125]; MARCKS (BioGRID) [PMID 34079125]; MTCH1 (BioGRID) [PMID 32877691]; MTCH2 (BioGRID) [PMID 32877691]; NAT8B (BioGRID) [PMID 33961781]; NCK1 (IntAct) [PMID 17474147]; NR3C1 (BioGRID) [PMID 31182584]; NUP210P1 (BioGRID) [PMID 33961781]; OCIAD1 (BioGRID) [PMID 32877691]; OTULINL (BioGRID) [PMID 31056421]; PDE7A (BioGRID) [PMID 26186194, 33961781].
VPS13A interacts with PIK3R1 (IntAct) [PMID 17474147]; PLEKHA4 (BioGRID) [PMID 31091453]; POLR1D (BioGRID) [PMID 35271311]; PPIAL4G (IntAct/BioGRID) [PMID 28514442, 33961781]; RAB11A (BioGRID) [PMID 34079125]; RAB2A (BioGRID) [PMID 34079125]; RAB35 (BioGRID) [PMID 34079125]; RAB4A (BioGRID) [PMID 34079125]; RAB5C (BioGRID) [PMID 34079125]; RAB7A (BioGRID) [PMID 34432599]; RAB9A (BioGRID) [PMID 34079125]; RABL2A (BioGRID) [PMID 26186194]; RAC1 (BioGRID) [PMID 31871319]; RAC2 (BioGRID) [PMID 31871319]; RAC3 (BioGRID) [PMID 31871319]; REEP5 (BioGRID) [PMID 34079125]; RHOA (BioGRID) [PMID 31871319]; RHOB (BioGRID) [PMID 31871319, 34079125]; RHOC (BioGRID) [PMID 31871319]; RHOD (BioGRID) [PMID 31871319]; RHOF (BioGRID) [PMID 31871319]; RHOG (BioGRID) [PMID 31871319]; RHOH (BioGRID) [PMID 31871319]; RHOJ (BioGRID) [PMID 31871319]; RHOQ (BioGRID) [PMID 31871319].
VPS13A interacts with RMDN3 (BioGRID) [PMID 32877691]; RND2 (BioGRID) [PMID 31871319]; RNF123 (BioGRID) [PMID 29676528]; RNF19B (IntAct/BioGRID) [PMID 28514442, 33961781]; RPN1 (BioGRID) [PMID 34079125]; SAR1A (BioGRID) [PMID 35844135]; SDK2 (BioGRID) [PMID 33961781]; SEC61B (BioGRID) [PMID 34079125]; SEC62 (BioGRID) [PMID 34079125]; SLC25A46 (BioGRID) [PMID 32877691]; SSR1 (BioGRID) [PMID 34079125]; STX4 (BioGRID) [PMID 34079125]; TMEM31 (BioGRID) [PMID 33961781]; TMT1A (BioGRID) [PMID 34079125]; TOMM20 (IntAct/BioGRID) [PMID 29568061]; TOMM22 (IntAct/BioGRID) [PMID 29568061]; TRIM67 (BioGRID) [PMID 36215168]; UBXN4 (IntAct/BioGRID) [PMID 26186194, 26389662, 28514442, 33961781]; VAPA (IntAct/BioGRID) [PMID 28514442, 33961781, 35271311]; VAPB (IntAct/BioGRID) [PMID 26186194, 28514442, 33961781, 35271311]; VIRMA (BioGRID) [PMID 29507755]; VPS35 (BioGRID) [PMID 26344197]; VPS4B (BioGRID) [PMID 26344197]; XKRX (IntAct/BioGRID) [PMID 28514442, 33961781].